Organism: Gallus gallus
Source: Gene Ontology annotations
Aspect: molecular function
Evidence codes: IBA biological aspect of ancestor; IEA electronic annotation

Genes annotated directly (2):
- NPY1R (neuropeptide Y receptor Y1): enables, IEA
- NPY4R2 (neuropeptide Y receptor Y4-2): enables, IBA

GO term: pancreatic polypeptide receptor activity
Combining with pancreatic polypeptide PP to initiate a change in cell activity.
Identifier: GO:0001602
Parent terms: is a neuropeptide Y receptor activity
